# interleukin-10 binding

Organism: Mus musculus
Source: Gene Ontology annotations
Aspect: molecular function
Evidence codes: ISO sequence orthology

Binding to interleukin-10.

Genes annotated directly (1):
- Il10ra (interleukin 10 receptor, alpha): enables, ISO

Identifier: GO:0019969
Synonyms: IL-10 binding
Parent terms: is a growth factor binding; is a cytokine binding
